# Axenfeld-Rieger syndrome type 3

Organism: Mus musculus
Source: Alliance of Genome Resources disease annotations
Evidence codes: IEA electronic annotation; TAS traceable author statement

An Axenfeld-Rieger characterized by an anteriorly displaced Schwalbe line, the presence of another ocular anomaly (hypoplasia of iris stroma, corectopia, or iridocorneal adhesions), and nonocular anomalies including maxillary hypoplasia, hypodontia, microdontia, protuberant periumbilical skin, sensorineural hearing loss, and congenital cardiac or renal anomalies syndrome that has material basis in heterozygous mutation in the FOXC1 gene on chromosome 6p25.

Associated genes (2):
- Bmp4 (bone morphogenetic protein 4): implicated, TAS (Bmp4<tm1Blh>) PMID:11722794
- Foxc1 (forkhead box C1): implicated via orthology, IEA based on FOXC1 (Hsa)

Identifier: DOID:0110122
Synonyms: anterior chamber cleavage syndrome; anterior segment mesenchymal dysgenesis; Axenfeld-Rieger anomaly with cardiac defects and/or sensorineural hearing loss; RIEG3; Rieger syndrome type 3
Parent terms: is a Axenfeld-Rieger syndrome
